GW300660X
Homo sapiens, DSigDB

Evidence: kinase inhibitor profiling, GSK panel

Targets (7):
- CDK2 (cyclin dependent kinase 2): 11.23% of control activity at 1uM; 9.62% of control activity at 1uM
- CLK2 (CDC like kinase 2): 8.12% of control activity at 1uM
- GSK3A (glycogen synthase kinase 3 alpha): 13.25% of control activity at 1uM
- GSK3B (glycogen synthase kinase 3 beta): 13.43% of control activity at 1uM
- MELK (maternal embryonic leucine zipper kinase): 1.97% of control activity at 1uM
- PRKAA1 (protein kinase AMP-activated catalytic subunit alpha 1): 13.42% of control activity at 1uM
- STK4 (serine/threonine kinase 4): 13.26% of control activity at 1uM
